GO term: positive regulation of cell migration
Species: Xenopus laevis
Database: Gene Ontology annotations
Description: Any process that activates or increases the frequency, rate or extent of cell migration.
Identifier: GO:0030335
Synonyms: up regulation of cell migration; up-regulation of cell migration; upregulation of cell migration
Parent terms: is a regulation of cell migration; is a positive regulation of cell motility
Regulates: positively regulates cell migration
Child terms with annotated genes: positive regulation of leukocyte migration (1); positive regulation of endothelial cell migration (6); positive regulation of neuron migration (1)
Aspect: biological process
Evidence codes: IEA electronic annotation; ISS sequence or structural similarity

Genes annotated directly: acts upstream of or within, IEA (4):
itgb3.L, ptk2b.S, vegfc.S, vegfc.L

Genes annotated directly: acts upstream of or within, ISS (5):
cbll1.S elp6.L fgf1.L znf703.S znf703.L

Further genes annotated to more specific terms (8):
ccr2.L fgf2.L pik3cg.S abl1.S srpx2.L ets1.L ets1.S plaa.S
